Organism: Danio rerio
Source: Gene Ontology annotations
Aspect: biological process
Evidence codes: IBA biological aspect of ancestor

Genes annotated directly (1):
- sord (sorbitol dehydrogenase): involved in, IBA

GO term: fructose biosynthetic process
The chemical reactions and pathways resulting in the formation of fructose, the ketohexose arabino-2-hexulose.
Identifier: GO:0046370
Synonyms: fructose anabolism; fructose biosynthesis; fructose formation; fructose synthesis
Parent terms: is a fructose metabolic process; is a hexose biosynthetic process
